Organism: Mus musculus
Source: singleCellBase
Tissue: Pituitary glands

Markers, PMID 31913463 (1):
- Pomc (pro-opiomelanocortin-alpha)

Markers, PMID 31913463 (1):
Pomc

Markers, PMID 30335147 (2):
- Pax7 (paired box 7)
- Pomc (pro-opiomelanocortin-alpha)

Cell type: Melanotropes, Pituitary glands
Subtypes: Melanotrope/corticotrope
Papers: PROP1-Dependent Retinoic Acid Signaling Regulates Developmental Pituitary Morphogenesis and Hormone Expression | Single-Cell RNA Sequencing Reveals Novel Markers of Male Pituitary Stem Cells and Hormone-Producing Cell Types
